# LCOR (ligand dependent nuclear receptor corepressor)

Organism: Homo sapiens
Source: ChEA3 tissue library, urinary
Content: genes co-expressed with the factor in samples of this tissue

Co-expressed genes (300):
DDI2, DGKH, SMG1, TMC7, NF1, OMG, ZNF321P, ARID1B, USP31, ARFGEF3, LONP2, ZNF107, UBN2, ZNF440, CRIPTOP5, NDUFS5P1, ZNF292, RP11-420A21.1, REL, IKZF2, SP1, SLX4IP, ZNF81, DDX18P5, ZNF91,
ZNF846, ZNF562, PPARGC1B, RP5-1049G16.4, RP1-315G1.1, PGAP1, SPG11, HECTD2, LIMD1, ZNF626, RP11-332O19.2, SLC68A2P, MGA, RP11-507K12.1, GDAP2, RP1-95L4.2, KMT2C, ZNF808, BNIP3P8, CTB-78O21.1, ZNF561, BNIP3P25, CCSER1, INPP4B, ZNF552,
PSMD10P1, TET2, ELK4, ZNF708, RC3H1, AC006461.2, RP11-22B10.3, ZKSCAN1, ACP6, RPS27P1, SMG1P1, FRY, ZNF587B, KARS1P1, ZNF652, TATDN2P2, KRR1P1, SAMD12, FER1L4, ARID2, ZBTB37, MCTP2, SPDYE16, ZNF75BP, RP11-631M21.7,
RP11-274B21.1, FARP2, RPL37P1, ZNF493, RPL9P30, TULP4, INTS6, NFAT5, RP11-255H23.2, TMEM181, GS1-124K5.2, SIDT1, BRWD1P3, ZNF586, ZNF507, RP11-393I2.2, RP11-108A14.2, CDC42EP3P1, TYRO3P, MCM9, ARHGAP32, TBX3, SGPL1, ANKMY1, GS1-165B14.2,
ACTR3C, NUFIP2, ZNF100, SLC14A1, USP34, ATP8B1, RP11-351O1.4, POU5F2, TANC2, SPATA31G1, BTBD16, RNF169, ASH1L, AC002543.2, TRIM13, BNIP3P42, ST3GAL5, ZNF33BP1, SERINC5, ACOXL, ZNF790, BPTF, VPS13D, RP11-354B3.1, TIGD1,
POC1B, ARAP2, SPDYE10, AP000769.1, ZNF736, BRAF, CTD-2062A1.2, ZNF254, BIRC6, RREB1, ZNF460, HLA-DQA1, ATAD2B, KRTAP5-7, SDR42E1, NHLRC2, ZNF799, TMEM154, INSYN2A, TMPRSS4, RP1-37M3.8, CYP19A1, ZNF611, VWA8, RP11-995C19.2,
BTBD7, AGO4, ZDHHC20, DDHD1, ANKRD50, MAP3K5, INO80D, VPS13C, ATF7IP, USF3, CYP3A5, RABGAP1L, RP11-829H16.5, AKAP11, CYP4Z2P, RP11-556O9.4, PUS7L, PSD3, PRR14L, BNIP3P16, ZNF66, RP11-75A9.3, ENTPD3, NPEPPS, ZNF680,
ANKRD20A5P, GAPDHP42, LNPEP, LPP, ZNF33B, ALOX12P2, VPS13B, POLR2J2, SMG1P3, RP11-124L9.1, LATS1, ZNF780A, WDR74, RP11-351O1.3, PPFIBP2, ZMYM2, TAOK1, RP11-269G24.8, NADSYN1, CEP192, AAK1, BNIP3P26, SCAF11, ZNF528, USP15,
RP3-472M2.2, POFUT3, ZNF551, SRP72P2, TSHZ2, RBM12B, STON2, RWDD4P1, TRAK1, KANSL1, AVL9, CDK12, FBXL4, RP11-114M5.1, MKLN1, RP11-705C15.2, ARL4AP1, FSIP2, ZNF37A, SORL1, RP11-1023L17.1, IPO5P1, ZNF264, ZBED6, CHD9,
DIP2C-AS1, BMP2KL, NPAP1, B4GALNT2, HSD17B2, RP11-8L18.3, NPAS2, PFN1P2, RP11-665C16.1, RP11-793H13.12, ERCC6, RP11-11M20.2, EXOC6B, DENND4A, ZNF33A, RP11-420B22.2, MAST4, ADGB, CYP4F12, ZNF451, TC2N, SPDYE8, CENPUP2, TNRC6B, ZNF417,
BNIP3P39, CRACR2A, RP11-108M11.3, RP11-798G7.4, FRG1KP, EMP2, HECA, ZNF486, RP11-180P8.4, ZNF28, LINS1, COX6CP18, CROT, RP11-474L11.5, BRI3BPP1, RP1-168P16.3, COX5BP3, BAZ2B, BCAS1, NRBF2P5, MON2, ZFP14, CMYA5, SYNRG, RP11-177N22.2,
SZT2, AC091492.2, RELCH, RPL17P25, ATF7IP2, DLEU1, RP11-32A1.2, ZNF320, RAD51B, ARFGEF1, RAB11FIP1P1, ZDHHC21, DENND2D, CACUL1, RPS12P26, RP11-56B16.1, RP11-474D14.2, SFT2D2, TRERF1, AC007000.10, ZNF439, MAK, USP3, WASH5P, ZNF160
